anterior neural tube
Danio rerio, Alliance of Genome Resources curated wild-type expression

Rostral portion of the neural tube.

Identifier: ZFA:0007038
Parent terms: is a anatomical entity; is a portion of tissue; part of neural tube
Child terms with annotated genes: midbrain neural tube (687); forebrain midbrain boundary neural tube (2); forebrain neural tube (6)
Aspect: zebrafish anatomy
Further genes annotated only to more specific terms: 686

Genes expressed here (32):
- dhfr (dihydrofolate reductase): (Pharyngula:Prim-5, RNA in situ) PMID:22480165
- gli1 (GLI family zinc finger 1): (Segmentation:14-19 somites, RNA in situ) PMID:33820883
- tyms (thymidylate synthetase): (Pharyngula:Prim-5, RNA in situ) PMID:22480165
- nin (ninein (GSK3B interacting protein)): (Pharyngula:Prim-5, RNA in situ) PMID:22933543; (Segmentation:10-13 somites, RNA in situ) PMID:22933543
- mat2b (methionine adenosyltransferase 2 non-catalytic beta subunit methionine): (Pharyngula:Prim-5, RNA in situ) PMID:22480165
- mat2ab (methionine adenosyltransferase 2Ab): (Pharyngula:Prim-5, RNA in situ) PMID:22480165
- slc25a32a (solute carrier family 25 member 32a): (Pharyngula:Prim-5, RNA in situ) PMID:22480165
- mthfd2 (methylenetetrahydrofolate dehydrogenase (NADP+ dependent) 2, methenyltetrahydrofolate cyclohydrolase): (Pharyngula:Prim-5, RNA in situ) PMID:22480165
- tjp1a (tight junction protein 1a): (Segmentation:10-13 somites, immunohistochemistry) PMID:22466506; (Segmentation:14-19 somites, immunohistochemistry) PMID:22466506
- slc25a32b (solute carrier family 25 member 32b): (Pharyngula:Prim-5, RNA in situ) PMID:22480165
- ccdc88c (coiled-coil and HOOK domain protein 88C): (Pharyngula:Prim-5, RNA in situ) PMID:30948426
- mthfr (methylenetetrahydrofolate reductase (NAD(P)H)): (Pharyngula:Prim-5, RNA in situ) PMID:22480165
- mthfd1b (methylenetetrahydrofolate dehydrogenase (NADP+ dependent) 1b): (Pharyngula:Prim-5, RNA in situ) PMID:22480165
- mthfd2l (methylenetetrahydrofolate dehydrogenase (NADP+ dependent) 2 like): (Pharyngula:Prim-5, RNA in situ) PMID:22480165
- dachb (dachshund b): (Segmentation:10-13 somites, RNA in situ) PMID:11850192
- cdh2 (cadherin 2, type 1, N-cadherin (neuronal)): (Segmentation:14-19 somites, RNA in situ) PMID:18045497
- mthfd1a (methylenetetrahydrofolate dehydrogenase (NADP+ dependent) 1a, methenyltetrahydrofolate cyclohydrolase, formyltetrahydrofolate synthetase): (Pharyngula:Prim-5, RNA in situ) PMID:22480165
- zranb2 (zinc finger, RAN-binding domain containing 2): (Pharyngula:Prim-5, immunohistochemistry) PMID:26740623
- mtr (5-methyltetrahydrofolate-homocysteine methyltransferase): (Pharyngula:Prim-5, RNA in situ) PMID:22480165
- sox4a (SRY-box transcription factor 4a): (Segmentation:14-19 somites, RNA in situ) PMID:25557621
- znf365 (zinc finger protein 365): (Pharyngula:Prim-5, immunohistochemistry) PMID:29042450
- mat2al (methionine adenosyltransferase II, alpha-like): (Pharyngula:Prim-5, RNA in situ) PMID:22480165
- lgr4 (leucine rich repeat containing G protein-coupled receptor 4): (Segmentation:14-19 somites, RNA in situ) PMID:21570488
- mthfd1l (methylenetetrahydrofolate dehydrogenase (NADP+ dependent) 1 like): (Pharyngula:Prim-5, RNA in situ) PMID:22480165
- six3a (SIX homeobox 3a): (Pharyngula:Prim-5, RNA in situ) PMID:21360790
- sfrp5 (secreted frizzled-related protein 5): (Segmentation:10-13 somites, RNA in situ) PMID:23638093; (Segmentation:26+ somites, RNA in situ) PMID:23638093; 4 more
- cxcl12a (C-X-C motif chemokine ligand 12a): (Pharyngula:Prim-5, RNA in situ) PMID:17537794; (Segmentation:14-19 somites, RNA in situ) PMID:17537794; 1 more
- kcnn1a (potassium calcium-activated channel subfamily N member 1a): (Pharyngula:Prim-5, RNA in situ) PMID:33728688
- mat1a (methionine adenosyltransferase 1A): (Pharyngula:Prim-5, RNA in situ) PMID:22480165
- mat2aa (methionine adenosyltransferase 2Aa): (Pharyngula:Prim-5, RNA in situ) PMID:22480165
- pcna (proliferating cell nuclear antigen): (Segmentation:10-13 somites, RNA in situ) PMID:26056731
- nkd1 (NKD inhibitor of WNT signaling pathway 1): (Segmentation:10-13 somites, RNA in situ) PMID:17689523
